Organism: Homo sapiens
Source: miEAA, TransmiR Transcription factors precursor

microRNAs (4):
hsa-mir-10396a, hsa-mir-3648-2, hsa-mir-4485, hsa-mir-663a

microRNA set: ARRB1
